Organism: Homo sapiens
Source: LncTarD

Positively regulated targets (1):
- SP1 (Sp1 transcription factor): B-cell acute lymphocytic leukemia, cell proliferation(+);apoptosis process(-); PMID 26694754

Regulator (lncRNA or gene): BALR-6 (B-cell acute lymphoblastic leukemia associated long RNA 6)
